# LIN28B (lin-28 RNA binding posttranscriptional regulator B)

Organism: Homo sapiens
Source: ChEA3, ARCHS4 co-expression library
Content: the 300 genes whose expression follows the factor's most closely across public RNA-seq samples

Co-expressed genes (300):
TRIM71, IGF2BP1, LIN28A, L1TD1, LIPI, DNMT3B, CRIPTO, SINHCAF, IGF2BP3, VRTN, SALL2, SEPHS1, PAICS, CECR2, PHC1, NPM1, USP44, SLC16A1, NR6A1, ZFP42, TERF1, SMARCC1, SALL4, MSH2, HNRNPA1,
FZD7, NASP, ACVR2B, SEMA6A, ZSCAN10, C13orf42, HMGB3, DPPA4, ABHD12B, SLC7A3, CLDN6, G3BP1, IPO5, HSPD1, CDC25A, POLR3G, CD24, PODXL, RBPMS2, APELA, CNMD, HHLA1, XRCC5, AASS, ZIC3,
NPM1P14, ATP5MC3, GPC4, SERBP1, PRDM14, FRAS1, MYH10, ARID3B, WDHD1, MSH6, HELLS, SSB, IDH1, RCC2, LRRN1, RCOR2, BICC1, ADGRL2, TET1, PSIP1, TEAD2, SET, JARID2, HSP90AB1, CBX2,
BUB1B, QSER1, LRRK1, ZIC2, GINS1, HDAC2, LOC102724560, BCAT1, LDHB, CSE1L, CYP2S1, ATP6V0CP1, PRTG, ZIC5, PARP1, NANOG, NLGN4X, NLN, UGP2, TARDBP, BEND3, KLHL23, RAN, HNRNPA2B1, POU5F1,
MCM3, TMEM97, NAP1L1, VASH2, CCNG1, KDM1A, LAPTM4B, GULP1, MDN1, MAD2L1, BUB1, GLDC, SUPT16H, ADAMTS19, HIC2, ANKRD18CP, USP9X, SLC25A13, CDC6, PPAT, NUP205, JADE1, PSAT1, ADH5, DNA2,
HNRNPC, ITIH6, ENAH, NAE1, TUBB, FBN3, NIPSNAP1, CHML, CCT8, GREB1L, CDC7, CBX5, ORC1, ANOS1, HMMR, NONO, ZNG1B, LARS1, GPR176, XPO1, CCNA2, CCT4, ACAT2, DGKK, EPHA1,
ILF2, H2AZ1, DLGAP5, TFAM, SRP9, ROR1, RRAS2, PLEKHA8, KNOP1, CXADR, SAE1, DCP2, CHEK1, PAWR, MIS18A, SKA3, PRPF40A, CCT2, NDC1, SKP2, RFC3, TENT5B, HNRNPU, PHC1P1, RAD51AP1,
STK26, CHAF1A, SNRPN, AKIRIN1, G3BP2, WWC2, LMNB1, TICRR, SRSF1, AHCY, RBPMS, NUDT21, NUCLEOLIN, IGDCC3, MDK, LGR4, TIMCC, PHGDH, GMNN, BSND, PRKDC, HACD3, MCM4, UNG, SUMO2,
CBX1, IGF2BP2, SFRP1, NCAPG, SNRPF, CCNJ, FUBP1, CRIPTO3, QPRT, TRIM24, HNRNPAB, DTL, MVP, TTK, NKX1-2, PFAS, HSD17B4, KPNB1, VRK1, GJC1, BLM, AK4, CPSF3, TMPO, MTA3,
DESI2, CKS1B, EXO1, JPT2, COL26A1, NUCKS1, RPL39L, DSCC1, TCF7L1, MCM10, YES1, RC3H1, HNRNPD, HMGA1, TARS1, PHF6, LIG3, KDM5B, ZNF732, ZWILCH, ADSL, CENPH, ELOVL6, CACHD1, CCT6A,
ILF3, GJA1, RRP1B, ERCC6L, ZBTB39, ANXA11, CCNB1IP1, NANOGP8, DDX21, MAD2L2, CCNB1, HES3, PARPBP, ZNF738, DEPDC1, MAPK6, TMEM167A, SMO, MRPL3, DEPDC1B, FGFR1, PPP1CC, PSMA4, DNMT3A, CENPU,
SNRPD1, HAUS6, ARL5B, USP28, RANBP1, UBE2K, LRP10, CKAP5, HEATR1, NSD1, PPIL1, SUV39H2, SYNCRIP, EEF1E1, EXOSC1, SMC3, ZNF281, PLP2, ATP11C, MRPL42, TCP1, GDI2, YWHAE, PTPN13, TMEFF1
